Gene list: Primary visual area, layer 2/3
Species: Mus musculus (genes given as human orthologs)
Database: Harmonizome dataset Allen Brain Atlas Adult Mouse Brain Tissue Gene Expression Profiles
Set type: tissue
Association: gene-tissue associations by differential expression of gene across tissues
Measurement: gene expression by in situ hybridization

High expression (1096):
EIF2AK2, SLC14A2, HEATR3, ATG4C, TET3, MRPL55, B9D2, GDF7, ADRB1, HOXD12, NR4A1, C3orf70, ABL1, ABCB6, GLCCI1, CD34, LTB, SYN1, FRMD6, CD200R1L, WNT9A, MAPK4, ANK3, CHCHD5, DUSP6,
DLG1, EGR2, OAF, BAZ1A, HMX2, MYRIP, CA5A, PACSIN1, JSRP1, OR1B1, CLDN23, PLEKHA4, IFITM5, PHF1, GSC2, MLIP, FBXO22, PDZRN3, PTGS2, SPRED1, MAT2B, FMR1, LARS1, NECTIN3, CUEDC1,
DMTN, MAP9, ARIH2, FGA, WNT10A, NMD3, CEBPD, KLHL41, CLEC4F, ARFGEF3, USP44, PITX3, IRS2, RFLNB, PPIA, HTRA2, SEMA3G, GPA33, TRIM54, EXOC3L4, MTX1, HOXC12, WDR62, GDF6, RNF214,
LMTK2, STK25, CDK9, RAD23B, NAXE, DEF6, RNASEH1, MERTK, ZDHHC8, FIBIN, ANG, KIAA1549L, GGA1, CRYBB1, SLC27A3, TBC1D30, FADD, ACP3, DUSP14, SH3BP2, PCDHB4, PPM1H, PER1, MED14, CILK1,
EIF4EBP1, COX20, CCAR2, SUMO2, MCL1, DBN1, NDUFAF3, CD47, MIMS2, ZBED3, GPAM, GALNT7, VGLL4, NUDT17, SYP, METTL25B, PIM3, ARPP21, SERTAD1, SDF2L1, EGLN1, EDC4, MTPN, CSGALNACT1, PIGH,
NMRK2, SLAMF6, PPFIA3, RTL1, NQO1, JDP2, ATG4B, COIL, RBFA, RTF1, XAB2, SAFB, RHOBTB2, NOP2, RARS2, DDX19A, AKIRIN1, CSRNP3, SMG7, MAPK10, ZBTB45, CDK6, RBM22, CAND2, SLC46A3,
GPR132, CYB5R2, TRA2A, CA4, BANP, SERBP1, DDX46, DSN1, HPS6, TOE1, ARL4D, ARHGAP32, CSTF1, ZNF426, CCDC9, RTP4, ASGR2, ZNF334, CD40, DCTPP1, LRRC56, ALDH3A2, RAPGEF1, INTS13, YBX3,
PER2, DHRS7B, ADPGK, NEIL3, DCLK1, MAD2L2, BOLL, PRKX, CACNG3, HDX, TTYH3, TOMM40, LASP1, BCOR, BORCS6, AGXT, FIZ1, TMEM138, ITPRID1, DNASE1L1, VIP, NUSAP1, ACAD10, CLBA1, ARHGEF7,
FKBP1A, TMOD4, PTPN5, GLMN, IL18, NOC4L, PIP4K2C, CPS1, SF3B2, KPNA6, UBTD2, SSMEM1, TMEM263, RPP25, HPCA, YKT6, ZNF655, HPGDS, OVOS2P, DHH, PRRG3, GIPC1, PPP1R3B, SLC27A5, RASSF3,
BDNF, TMEM217, RGS13, ARFGAP3, HCFC2, BRSK2, STARD3, POLR3G, URB1, IL1R2, MRPS18C, BLVRB, SINHCAF, SNX15, TTLL11, SPTAN1, VGF, MPIG6B, OR13A1, XRCC4, NOB1, TYRP1, CD40LG, ATRIP, DECR2,
ZNF281, DNAJB5, ZNF771, ZC3H10, BKGD, AGGF1, MRPS24, POLI, CAMTA2, FBXO41, PAK6, PRKACB, GNA14, ATOH8, NR4A3, DACT2, PSMG3, RFC5, IL13, SRA1, CD7, TRIB1, MYBL1, ZNF606, LDAF1,
NPNT, PABPN1L, DCTN6, STEEP1, ABHD14A, FOXO3, AGMAT, FOS, DUOXA2, AP3M2, RBSN, SKA1, TTPAL, PPP1R37, OSBPL10, HKDC1, MATR3, RORB, WHR1, ADAM20, RTBDN, ZKSCAN3, PDE8B, NHERF4, SDR42E1,
HSF1, INSM2, RNASE1, ST3GAL5, NME7, SLC4A11, ACAP1, ING2, HDDC3, KLHDC1, ZNF790, BRIP1, ICAM2, IGFN1, RILPL2, KLF5, RGS4, FBXO46, RXRG, GLIPR1L2, TMEM45B, CHAC2, EFCAB6, RHPN2, NRN1L,
RBM10, SPAG6, SPRYD7, CALHM6, KIFBP, VMP1, TTC23, H2BC17, STX1A, PDK1, CDH12, NCBP1, SOX18, RAPH1, TMEM119, CD6, PSRC1, GCK, H2AZ2, SPATS2L, MRPL36, COG4, LIPG, STX12, KCNK6,
RGMB, ABHD6, TG, TNRC18, MICAL1, AGO3, DTWD1, TAS1R1, MTFR1L, EIF3C, ACSM3, DIO2, BRSK1, ZNF428, POLR3H, FGR, CNTF, AKAP8L, UTP25, CTU1, SUSD4, ERF, EPHA4, KATNAL1, TNFRSF13B,
PITX1, ZDHHC16, PSMB3, TMEM14A, CDK10, ATP6V1G2, CKMT2, RAB6A, OVCH2, ZFP37, CRACR2B, SLC19A3, LMTK3, EPB41L2, RIPOR1, TBC1D1, RANBP9, MAN1A2, ZNF282, RLF, ARHGAP17, CHRM3, ZNF416, CHRM1, SHISA5,
LPAR5, DNAJB13, CRNKL1, KCNQ5, CFAP97, PTK2, SMARCC1, OSBPL11, EPS8L3, BRWD3, HOXB3, KCNB1, CAMK2A, THNSL2, DYM, SGSM2, PABPC5, OR52B4, CBFA2T2, KRT12, PDP1, FSTL4, RPA3, MPHOSPH6, SGSM1,
GPR18, LOC100130301, CALB1, ZC3H3, NFATC4, SORL1, SETD3, BHLHE40, EGR1, STARD8, JAGN1, NRN1, SESN2, LYRM2, IREB2, NADK, CD207, TMEM86A, PRAG1, NRTN, LCN12, CAMSAP2, CXCR6, ADAD1, ZNF382,
SRSF6, TIMM17B, CTDSP2, UPF3A, NCKAP1L, DCTN5, RPTN, CLP1, SEPTIN1, PRRC2C, EGR3, MAP4K1, PIK3R1, DENND1C, TNMD, RAB17, RAI1, GIMAP6, FOSB, IRGQ, TGM4, VTI1A, OR6A2, NCAPG, OPA1,
GAPDH, TAAR2, ANXA11, PSMC2, SENP1, HLA-A, GATAD2B, LTV1, POMGNT1, SEC14L1, LRRC4C, RHOT2, OR14J1, TSNAX, MTARC2, GARRE1, KCTD16, ZC3H18, KRT77, FBXW7, ZNF22, CFLAR, SLC6A16, PGBDF, SHROOM2,
ELAPOR1, CFAP119, PLA2G4B, COCH, SNX12, ARNT, NUDT12, YY1, LRWD1, BORCS5, KDM6B, FBXO16, CYP39A1, SEMA6B, DOHH, EPOP, MALL, IZUMO3, TRPV2, NUDT16L1, GRIA3, HOXA6, GAL3ST1, NKAP, PGK2,
ZC3HAV1, NECAP2, SNAP29, MRPS17, CHP2, TOR1AIP1, TIMM8B, AMMECR1L, ST6GALNAC6, GATD1, CLEC18B, AMDHD1, HEATR5A, HMGCR, MED30, COQ10B, CFAP91, RAB4B, OPTC, IRX6, METTL6, HUS1B, NSD1, RP9, MYL2,
NPTX2, ZNF274, HES2, KLHL30, CAV2, XRCC1, PADI3, ISM1, PCDH10, PKNOX2, BTBD8, CHRM4, CTNND1, IGFBP6, DTX2, CCN1, FST, KIAA0513, AP4S1, SFXN3, CRY2, R3HDM1, U2AF2, TENT2, LARGE2,
BRINP1, NRARP, PPFIBP2, PSMB8, RRP7A, MRPL48, RGL1, C2orf80, ZBTB24, NEMP1, PLA2G2E, TAF5L, GADL1, PPP2CA, SLC9A9, FAAP24, FANCI, ERCC6L2, HNF1B, NMI, MORC1, OBP2B, ZFAND3, SBDS, SHARPIN,
FGF8, ACSS3, RHBDL1, METTL3, RRAGD, PGBD5, PCK1, STUB1, SLC46A2, HLTF, SMAD3, TMEM68, LARGE1, ATAD1, CITED2, GBP4, KCNN4, PCSK1, MARK3, CNPPD1, FGF5, CD300E, ACSM5, MMGT1, CCDC22,
RPS6KA3, POP1, HAUS7, NPBWR1, ARHGAP9, TMPRSS11E, PRCP, NEDD8, SNTG1, GUCY1A1, SACK1F, RAB28, ATXN1, LNPK, PROCR, OPN1SW, ZSCAN5B, COA8, TANC2, THBS4, SH3RF3, OPLAH, PHLDA2, EHHADH, EIF4E,
CYYR1, ZDHHC24, BBIP1, AGAP2, SBNO1, CAMK1G, SMIM24, HMGCL, RITA1, NOTCH1, TTC8, IFT20, SPAG5, PHACTR1, SPINT1, EIF4A2, LIN7A, NWD2, MEOX1, WDR83, PHKA2, SMPD1, PSD4, TAX1BP3, MRAS,
H2BC7, PAPOLG, SLC2A13, CIC, RBKS, TTLL1, DPP8, PPP1R14D, IL31RA, RANBP3, DVL2, MIEF1, CDH19, PTPRK, DUSP18, SFRP5, DHX32, DENND5B, BET1L, TBC1D10A, GNL3, TERT, NKAIN1, TMEM132D, PHF7,
GSG1L, SLC39A10, OSBPL8, ARL13B, IFT38, IL1RAPL1, TRAPPC14, ZBTB43, UBXN2B, PHYHIP, TIPARP, TAPT1, ST14, R3HDM2, TP53I11, IL12B, LZIC, TRAM1, DNAJC28, GIPR, GDNF, RSPO3, IRGC, H2BC18, SMTNL1,
GPR87, MRPL53, METAP2, PTN, UTS2R, TAS2R13, MAFF, DMRT2, RASL11B, LRRK1, ATG13, MFAP3, LUM, YRDC, IL23A, CYP46A1, DNAI2, LSR, SEH1L, CUL9, CD3G, HPS1, SERP2, KPNA3, CLDN9,
HIC1, RHCG, TSGA10IP, SCARF1, TNFRSF11A, ICA1, POFUT3, GSK3B, GTF2F1, SLC35D4, SIM1, HS6ST3, NAA20, FZD3, GTF3C4, SCMH1, MSRB1, CLIP1, CCL20, STK40, HHIPL2, HECW2, GATAD2A, TPR, ZP1,
LRRC8D, TFAM, TLNRD1, HOXD3, SYTL2, ASIC2, SETD2, GLT8D2, SLC9A5, TPD52L2, CD8A, NDUFAF8, ZFAND5, VPS36, CNFN, HELZ, KIF27, SPATA3, RAG1, GPR34, ODAM, STX5, REM2, BCL9, QRICH1,
MSH4, NUDT5, TFPT, RBM15B, KLHL28, AKR1C3, ZNF667, TLCD3A, MAST3, CES4A, ACBD6, POLR2H, KCNF1, AMOTL2, IRF2, GADD45G, PRND, ORC6, AKT2, PWWP2A, PPP4R3B, RBM20, BCAS2, C3AR1, GAPT,
DCAF12, ARHGAP45, PHAF1, METTL9, NMT1, LGALSL, GADD45B, LIPN, CASP7, UPB1, C15orf40, CUX2, SMOX, CORO1A, PRR3, BROX, CENPH, KLF15, SDHC, CIP2A, CLIC1, SCN2B, MRPL40, DTD2, CSF3R,
EPHX4, FH, OTUD6B, MAGI2, RAB11FIP4, ELOVL4, ANKRD12, CDX1, KBTBD2, LACTB, SRPX2, ITGA8, SPIN1, SH3GL2, GMEB1, MYBPHL, CEP72, SFTPA1, COG3, MAP3K11, KALRN, OLFM2, AMPD1, ACRV1, GSTO2,
ADAM11, OIP5, SELENOK, TNFRSF19, PTRH1, MST1R, PPM1L, PSME3IP1, FLOT1, STARD7, CCDC125, SKAP2, SAP30BP, HSPG2, CSNK1G1, NLRP6, RALBP1, TMEM167B, RASAL2, TIPE2, C10orf71, CYB5D1, VGLL3, MN1, PAK5,
OR5I1, ASF1A, DUSP9, IL17RA, TRAPPC6A, SORT1, SUSD3, PCDHGC5, THRB, PCDHA6, TDP1, LRRC32, OR52I2, LIMD2, EXOSC10, ABCD2, MPV17L, LINGO2, SEPTIN6, KDM3A, CABP5, TCF4, RALY, SIK2, CTDSPL2,
KNSTRN, LYSET, TRAK2, GCA, KLK7, GNAQ, SIX6, PARP14, CCDC59, TNNC1, COQ9, NEU1, ADTRP, MYO1B, AFAP1L1, IFRD1, KCNIP3, GPHB5, SASH3, TLX3, FAM110D, DDR2, ETF1, CACNB3, DLL4,
MAPK8IP1, MUC6, SEC61A1, CCNT1, MRPL4, GSTK1, RNF20, PACSIN3, UNC50, CFAP276, NR3C1, HTR3A, CLEC11A, STK35, STX6, ZBTB16, RFX2, TRIO, LCN8, FAM76A, CNTN3, MBOAT2, DPF1, SLC25A13, STAG2,
TVP23B, SRPK2, KMT5B, ZNF560, RALGAPB, PRR14, TRIM32, MAK16, OOSP2, UNC13C, CALHM2, SPATC1, SPRY2, TBC1D20, TMTC1, SPIRE1, LOXL3, PPAT, PLD3, WDR82, PGAP3, COA5, ARV1, IER5, IGFBP1,
FOXF2, NSL1, ZNF180, MAGI3, DNAH5, HAUS3, TSPAN5, NDUFS4, RBM8A, NEK6, YJU2, IFT70B, VPS37D, METTL1, PIK3C2G, SCHIP1, AMIGO3, ARFIP2, LDHA, KNL1, TCOF1, FAAH, HEBP2, UPP1, GID8,
ASAP1, DHPS, KRT35, LY6E, RASGEF1B, TRMT44, NFIX, RNF4, ENOPH1, CAPZB, DUOX1, MINDY3, YPEL2, UBE2G1, NAA35, P3H2, SLC39A8, MCOLN2, KCNV1, EIF2AK3, CACNG1, VSIG4, UNC13B, MIB1, AKT1S1,
CHMP1A, HOXD1, XKR7, EXT2, PIGC, ABRAXAS1, HSPH1, TMEM17, DOT1L, LPAR6, ACMSD, PCDHB15, EPS8L2, JMJD1C, ZNF280D, TAF3, RAP2A, MED22, MYCBP, C1R, CCNY, RD3, FUCA1, YIPF3, USP4,
CPXCR1, LAMC2, TBXA2R, LRRC8B, SRPX, FMN2, PRSS22, GLYCTK, TRIM65, ZNF317, SEC14L3, LAMP5, SERPINF2, FAM117B, PBX2, SLC36A2, SH3PXD2B, RFX4, GP6, FAM171A1, SSUH2

Low expression (504):
TYK2, CD320, ACY3, DCK, NBAS, AHCYL2, RPP21, ETHE1, CLCA2, ESPL1, RALA, ATOX1, DNAI7, GSTO1, FBXL21P, TGDS, APOOL, RNF223, CNKSR3, ACTBL2, ZBTB7C, ECH1, BCL2L12, PCYT2, COL11A1,
STAMBPL1, RBM4, SEMA6A, ATP2A2, WNT6, SF3A1, GP1BA, SAR1B, DIS3L, ETNK1, DPAGT1, GGPS1, DCAF10, TSLP, MRPS5, ENKUR, SERPINB1, C4orf51, IZUMO1, ABHD4, JKAMP, EVI2A, MOK, FZD8, LRRC49,
CYB561D2, TRPM2, TOP1MT, PDE3A, USP35, SGCG, TINAG, PDE6H, WDR55, TMPRSS11A, SPMIP3, ACHE, TRADD, CMTM5, SMPDL3A, DNAAF9, GPRC5B, TIMP1, KCTD9, NTF4, TLR7, LHFPL3, ITPK1, VPS35, RFX7,
ATP1A2, GMPS, MTCL3, WT1, RSBN1L, TXNRD3, TIMP2, ERBB3, TSPAN4, NUP37, MLF1, KCNJ14, ELOF1, ASCC2, ZFP30, MS4A13, ABCC2, SEZ6L2, DENND1B, HPF1, ECSIT, ANAPC2, LRSAM1, SLC39A12, RAF1,
PIK3R3, FSTL1, ZBTB20, NFYC, ASB12, PI4K2B, GGN, RNASEH2A, MIMS1, SCAND1, SLC6A19, TANC1, BZW1, NOP9, LIMK2, ARL2, ADORA3, CDIN1, CIMAP1D, SLC22A12, FAH, GJB2, KCNN3, PGM1, AP4M1,
ABCD3, BTNL9, HDAC5, DTD1, IRAK3, KIF12, ACKR5, TMEM205, CLDN1, TCTA, CFAP65, HMGA1, EXO5, FAM120A, MCTS1, TARS2, POLR3E, PCBP3, S100B, MMACHC, MTSS2, PRUNE2, NDUFB10, SERTAD4, IGDCC4,
FADS1, SLC25A5, SLC35A3, PAGR1, ACSL6, OR6K2, DBI, ABHD3, MOSPD1, EIF3A, TCEAL7, NDUFB8, TMEM94, CNTN2, SBNO2, EXOSC3, SMS, CAPRIN1, GPR137, GTF2I, NICN1, METTL2A, ADCYAP1R1, STAB1, CASP2,
SLC33A1, CCNA2, CHD7, CISD2, CLDN2, COL9A1, TMEM106C, FBXL4, AKAP8, SLC8A3, LAMTOR4, ICAM1, GOT2, SNAP91, GTF3C1, HTR2C, SDHA, TUBB4A, SFRP2, EHD4, ADISSP, CRTC3, PBX3, ISOC1, ST8SIA1,
PUF60, AIF1L, NLRP9, USP50, DPYSL3, PLAC8, PPP1R27, PPCDC, MEPCE, PRIM1, NDUFS3, CANX, RELB, WSCD1, GRAMD2B, ERLIN2, LYPD3, E4F1, CCSER2, S100PBP, FASTK, HIGD1A, CLDN10, FABP5, SPAG16,
TBC1D9B, HDGF, DISP2, GHITM, SGPP1, LDHD, MIEN1, MBOAT1, PCMTD1, TBXAS1, RPL18A, MORN2, PRMT6, PLEKHA1, CRYGS, ASB15, ACTR5, TNFRSF21, GFRA1, NPC1, IP6K2, BOK, NSF, LRP11, RBM11,
SLC38A1, CR1L, NACA, HS6ST2, SLC6A9, CCNH, NAV1, ATP2C2, TAS2R7, CRABP1, CD302, GFUS, NGDN, CREB3L2, BUB1B, VCP, LETMD1, TMX1, RASSF2, MRPS22, USP54, ABCB10, MRPL41, RIT1, KLHL7,
PIAS2, TKT, AURKAIP1, MPND, PLEKHG1, ELP3, VPS50, WNT8B, GTF2IRD1, SEMA3D, CIZ1, CXCR4, SLC22A4, NDUFS1, FA2H, DCTD, VDAC1, KIAA0040, UGT2B28, HDAC3, PEX14, TNK1, NPR2, FOXF1, CR2,
GNS, ZC2HC1A, HIPK1, NDUFB4, OSTC, C9orf85, MPZL1, KLKB1, RNF13, PPM1D, NODAL, TSPYL4, SRGAP2, RLIG1, UBR4, EMC9, ARL6IP1, CDK18, NEIL1, ME1, IL1B, GNL3L, USO1, CAB39L, SLC25A17,
MAP3K19, NCOA7, TMEM63A, CDX2, ERMP1, DLGAP4, SLC6A13, ABCA12, TMEM245, ALDH16A1, RPL4, MZT2A, TCEA3, NPB, CABYR, PHF6, GALNT17, CACHD1, RFK, STX2, PHAX, KBTBD11, PRRX1, GNG11, IGFBP3,
IL11RA, SLC28A3, ERP29, AGAP1, CDC73, MKRN2OS, UBE3A, AAMP, SNRPN, COPB2, ADCY10, BCAT1, DISP1, NCAM1, MBNL2, EPHB1, CAPZA3, COLEC11, DLL1, EXOSC1, PDCL, CHID1, ATP5F1A, NCS1, P4HA2,
ATRX, TIMCC, SLC5A3, TGIF2, INPP4B, GABARAP, HOOK3, FIS1, SI, ZC2HC1C, ABCC12, PIK3IP1, GLB1L3, DCTN2, ENPP4, PNPLA2, BRMS1L, SNED1, ZNG1A, AAR2, ALMS1, CS, FAM181B, NDUFA6, AHCY,
PNPLA6, ZYX, COQ7, GPRIN3, CD99L2, UTP6, DCC, REEP4, C16orf95, PAK2, HEATR5B, COMTD1, NTF3, BSG, IARS2, MYL6, PTF1A, SHISAL1, DOCK5, UMPS, PACRGL, PCOLCE2, CRAT, CHST2, WNT8A,
EFS, TOP3A, DNAJC18, KIF17, NTNG1, DERA, MMRN2, BPIFB6, EPM2AIP1, TMEM163, CA14, HDAC11, ELMO3, YTHDF2, PRR5L, CLIC5, BAZ2A, IL21, FBXO24, KCNJ13, SNURF, SC5D, COPA, BCAT2, CNIH2,
SFPQ, FBXW10, PPP2R1A, ARID1A, AARSD1, LY6G5B, FGFR1, NDUFAF1, AKR1D1, NFATC2IP, ATP1A4, EIF2B3, LRP5, RCC1, EML6, HTT, CLHC1, LRRC34, HADHA, TRIP11, ZMPSTE24, PSMB5, IDNK, GSTA3, ADAMTS5,
NFASC, CHORDC1, KCNH2, BET1, RASGRP3, PLD2, H1-8, HSDL1, KIF26B, TPPP3, ABCC6, FLNA, RPL23, RAB39A, IFT52, UPF1, TH, CCDC6, ACER1, MED28, MOGAT1, OR4K5, GSDME, MBD5, CD226,
ADGRG1, ARMC6, SPATA16, SSPOP
